congenital disorder of glycosylation Ir
Rattus norvegicus, Alliance of Genome Resources disease annotations

A congenital disorder of glycosylation I that is characterized by failure to thrive, developmental delay, hypotonia, strabismus and hepatic dysfunction and has material basis in compound heterozygous mutation in the DDOST gene on chromosome 1p36.

Identifier: DOID:0080569
Synonyms: CDG1R; congenital disorder of glycosylation 1R; congenital disorder of glycosylation type 1R; congenital disorder of glycosylation, type Ir; DDOST-congenital disorder of glycosylation
Parent terms: is a congenital disorder of glycosylation type I; is a autosomal recessive disease
Evidence codes: IEA electronic annotation

Associated genes (1):
- Ddost (dolichyl-diphosphooligosaccharide--protein glycosyltransferase non-catalytic subunit): implicated via orthology, IEA based on DDOST (Hsa)
